Organism: Homo sapiens
Source: Harmonizome dataset GeneRIF Biological Term Annotations
Set type: biological term
Association: gene-biological term associations from literature-supported statements describing functions of genes
Measurement: association by literature curation

Genes (8):
- CHKB (choline kinase beta)
- CPT1B (carnitine palmitoyltransferase 1B)
- GFAP (glial fibrillary acidic protein)
- HCRT (hypocretin neuropeptide precursor)
- HLA-DQB1 (major histocompatibility complex, class II, DQ beta 1)
- HLA-DRB1 (major histocompatibility complex, class II, DR beta 1)
- MOG (myelin oligodendrocyte glycoprotein)
- NPC1 (NPC intracellular cholesterol transporter 1)

Set: cataplexy
A sudden and transient episode of bilateral loss of muscle tone, often triggered by emotions. (Human Phenotype Ontology, HP_0002524)
